Organism: Xenopus laevis
Source: Gene Ontology annotations
Aspect: molecular function
Evidence codes: IEA electronic annotation

Genes annotated directly: enables, IEA (24):
- cct2.L (chaperonin containing TCP1 subunit 2 L homeolog)
- cct2.S (chaperonin containing TCP1 subunit 2 S homeolog)
- cct3.S (chaperonin containing TCP1 subunit 3 S homeolog)
- cct4.L (chaperonin containing TCP1 subunit 4 L homeolog)
- cct4.S (chaperonin containing TCP1 subunit 4 S homeolog)
- cct5.S (chaperonin containing TCP1 subunit 5 S homeolog)
- cct6a.L (chaperonin containing TCP1 subunit 6A L homeolog)
- cct6a.S (chaperonin containing TCP1 subunit 6A S homeolog)
- cct7.L (chaperonin containing TCP1 subunit 7 L homeolog)
- cct7.S (chaperonin containing TCP1 subunit 7 S homeolog)
- cct8.L (chaperonin containing TCP1 subunit 8 L homeolog)
- cct8.S (chaperonin containing TCP1 subunit 8 S homeolog)
- clpx.L (caseinolytic mitochondrial matrix peptidase chaperone subunit X L homeolog)
- clpx.S (caseinolytic mitochondrial matrix peptidase chaperone subunit X S homeolog)
- hsp90aa1.L (heat shock protein 90kDa alpha family class A member 1 L homeolog)
- hsp90ab1.S (heat shock protein 90kDa alpha family class B member 1 S homeolog)
- hsp90b1.L (heat shock protein 90kDa beta family member 1 L homeolog)
- hsp90b1.S (heat shock protein 90kDa beta family member 1 S homeolog)
- hspd1.L (heat shock protein family D (Hsp60) member 1 L homeolog)
- hspd1.S (heat shock protein family D (Hsp60) member 1 S homeolog)
- tcp1.L (t-complex 1 L homeolog)
- tcp1.S (t-complex 1 S homeolog)
- trap1.L (TNF receptor-associated protein 1 L homeolog)
- trap1.S (TNF receptor-associated protein 1 S homeolog)

GO term: ATP-dependent protein folding chaperone
Binding to a protein or a protein-containing complex to assist the protein folding process, driven by ATP hydrolysis.
Identifier: GO:0140662
Parent terms: is a protein folding chaperone; is a ATP-dependent activity
